Set: GOBP_T_CELL_ACTIVATION
Species: Homo sapiens
Database: MSigDB 2026.2.Hs, GO biological process
Description: T cell activation
Exact source: GO:0042110

Members (512):
ABL1, ABL2, ACTB, ACTL6A, ACTL6B, ADA, ADAM17, ADAM8, AGER, AIF1, AIRE, AKT1, AMBRA1, ANXA1, AP3B1, ARG1, ARG2, ARID1A, ARID1B, ARID2, ASCL2, ATF2, ATP7A, B2M, BAG6,
BATF, BCL6, BMI1, BMP4, BRD2, BRD4, BRD7, BTLA, BTN2A2, BTN3A1, BTNL3, BTNL8, CAMK4, CARD11, CASP8, CAV1, CBFB, CBL, CBLB, CCDC88B, CCL19, CCL2, CCL21, CCL5, CCR2,
CCR6, CCR7, CD160, CD1C, CD1D, CD2, CD209, CD24, CD247, CD27, CD274, CD276, CD28, CD300A, CD38, CD3D, CD3E, CD3G, CD4, CD40LG, CD44, CD46, CD47, CD5, CD55,
CD6, CD69, CD7, CD70, CD74, CD80, CD81, CD84, CD86, CD8A, CD8B, CDH26, CDKN2A, CEACAM1, CEACAM21, CEBPB, CHD7, CLC, CLEC2A, CLEC2B, CLEC2D, CLEC4A, CLEC7A, CLECL1, CLPTM1,
CR1, CRACR2A, CRTAM, CSK, CTLA4, CTPS1, CTSG, CTSL, CUL4A, CXADR, CYRIB, DAPL1, DCAF12, DDOST, DLG5, DLL4, DOCK8, DPP4, DUSP10, DUSP3, EBI3, EIF2AK4, ELF4, ENTPD7, EOMES,
EP300, EPO, F2RL1, FADD, FANCA, FBXO38, FCGR2B, FCHO1, FGL1, FKBP1A, FLOT2, FOXJ1, FOXN1, FOXO3, FOXP1, FOXP3, FYN, GATA3, GJA1, GLI2, GLI3, GLMN, GNRH1, GPHRA, GPHRB,
GPNMB, GPR183, GPR65, GRB2, GSN, HAVCR2, HFE, HHLA2, HLA-A, HLA-DMA, HLA-DMB, HLA-DOA, HLA-DOB, HLA-DPA1, HLA-DPB1, HLA-DQA1, HLA-DQA2, HLA-DQB1, HLA-DQB2, HLA-DRA, HLA-DRB1, HLA-DRB3, HLA-DRB4, HLA-DRB5, HLA-E,
HLA-G, HMGB1, HSH2D, HSPD1, HSPH1, ICAM1, ICAM3, ICOS, ICOSLG, IFNA10, IFNA14, IFNA16, IFNA17, IFNA2, IFNA21, IFNA4, IFNA5, IFNA6, IFNA7, IFNA8, IFNB1, IFNE, IFNK, IFNL1, IFNW1,
IGF1, IGF2, IGFBP2, IHH, IKZF3, IL10, IL12A, IL12B, IL12RB1, IL12RB2, IL15, IL18, IL18R1, IL18RAP, IL1A, IL1B, IL2, IL21, IL23A, IL23R, IL27, IL2RA, IL2RG, IL36B, IL4,
IL4I1, IL6, IL6R, IL6ST, IL7, IL7R, ILDR2, INS, IRF1, IRF4, ITGAL, ITK, JAG2, JAK1, JAK2, JAK3, JAML, JUNB, KAT2A, KAT5, KAT7, KCNK18, KIF13B, KIT, KLHL22,
KLHL25, KLRC1, KLRC4-KLRK1, KLRF1, KLRK1, KMT2A, LAG3, LAPTM5, LAT, LAX1, LCK, LCP1, LEF1, LEP, LEPR, LFNG, LGALS1, LGALS3, LGALS9, LGALS9B, LGALS9C, LIG4, LILRB1, LILRB2, LILRB4,
LMBR1L, LOXL3, LTBR, LY9, LYN, MALT1, MAP3K8, MAPK8IP1, MDK, MEN1, METTL14, METTL3, MICA, MICB, MIR181C, MIR21, MIR27A, MIR30B, MOV10, MR1, MSN, MTOR, MYB, NCK1, NCK2,
NCKAP1L, NCR3, NCR3LG1, NFATC3, NFE2L2, NFKBID, NFKBIZ, NHEJ1, NKAP, NKG7, NLRC3, NLRP3, NOC4L, NOD2, NR5A2, OPA1, PAG1, PBRM1, PCK1, PDCD1, PDCD1LG2, PDCD5, PDP2, PDPK1, PECAM1,
PHF10, PIK3CD, PIK3CG, PIK3R1, PIK3R2, PIK3R3, PIK3R6, PLA2G2A, PLA2G2D, PLA2G2F, PLA2G5, PLXNA1, PNP, PPP3CA, PPP3CB, PRDM1, PRDM16, PRELID1, PRKAA1, PRKAR1A, PRKCQ, PRKCZ, PRNP, PRR7, PSG9,
PSMA1, PSMA2, PSMA3, PSMA4, PSMA5, PSMA6, PSMA7, PSMB1, PSMB10, PSMB11, PSMB2, PSMB3, PSMB4, PSMB8, PSMB9, PTCRA, PTGER4, PTPN11, PTPN2, PTPN22, PTPN6, PTPRC, PYCARD, RAB29, RABL3,
RAC2, RAG1, RAG2, RARA, RASAL3, RASGRP1, RBX1, RC3H1, RC3H2, RHOA, RHOH, RIPK3, RIPOR2, RORA, RORC, RSAD2, RUNX1, RUNX3, SART1, SCART1, SCRIB, SDC4, SEMA4A, SEMA6D, SH2D2A,
SH3RF1, SHH, SIRPA, SIRPB1, SIRPG, SIT1, SLA2, SLAMF1, SLAMF6, SLAMF7, SLAMF9, SLC11A1, SLC4A2, SLC7A1, SMAD3, SMAD7, SMARCA2, SMARCA4, SMARCB1, SMARCC1, SMARCC2, SMARCD1, SMARCD2, SMARCD3, SMARCE1,
SNAP23, SOCS1, SOCS3, SOCS5, SOD1, SOS1, SOX12, SOX13, SOX4, SPI1, SPINK5, SPN, SRC, STAT3, STAT4, STAT5A, STOML2, STX11, STXBP2, TARM1, TBK1, TBX21, TCF7, TESPA1, TFRC,
TGFB1, TGFBR2, THEMIS, THY1, TIGIT, TIPE2, TMEM131L, TMEM98, TMIGD2, TNFRSF13C, TNFRSF14, TNFRSF1B, TNFRSF21, TNFRSF4, TNFSF11, TNFSF14, TNFSF18, TNFSF4, TNFSF8, TNFSF9, TOX, TRAC, TRAF2, TRAF3IP2, TRAF6,
TRBC1, TRBC2, TRDC, TREM2, TREML2, TRGC1, TWSG1, TYK2, TYROBP, UFL1, USP44, VAMP8, VAV1, VCAM1, VNN1, VSIG4, VSIR, VTCN1, XBP1, XCL1, YES1, YWHAG, ZAP70, ZBTB1, ZBTB16,
ZBTB35, ZBTB46, ZBTB7B, ZC3H12A, ZC3H8, ZFP36L1, ZFP36L2, ZFPM1, ZMIZ1, ZNF683, ZP3, ZP4
